# ERK1 (mitogen-activated protein kinase 3)

Organism: Homo sapiens
Source: KEA3, The Kinase Library library
Content: substrates predicted from peptide-array kinase motifs

Predicted substrates (688):
MPRIP, ARHGAP17, WAC, ARID3A, PPP1R26, FAM110D, NUAK1, CEP170B, TMEM108, AAK1, PIM2, DENND2B, CEP192, NFATC2IP, TNS2, BRME1, ZFPM1, ERBB2, MCC, DNM3, RUFY2, TAF6, DRD4, SPECC1L, RPS6KA4,
FMN2, ACSL4, PHACTR4, TBX2, DOK2, TEAD3, MAFB, RIPOR1, LRP2, KIF26A, CTTN, ZNF219, LRP5, CHD3, YBX3, WIZ, DOCK5, CARMIL1, DNMBP, CBARP, STAT3, DNTTIP2, EMILIN1, ARHGEF40, SRRM1,
TMEM94, CENPN, KDM2A, DUSP8, MAST2, AUTS2, PLEKHG2, AKAP11, AFAP1, IRS1, TXLNA, PHRF1, MTCL2, BTBD10, ATP2B4, FERMT2, TAF4, CDHR5, SEMA4C, PPP6R1, PRRC2A, N4BP3, KANSL1, FAM161B, SYTL5,
GPATCH2L, SHANK3, FMN1, MARK4, KIAA1671, HAUS6, NUMA1, BCL11A, FAT2, TRIOBP, RC3H2, CHD9, USP36, PHLDA2, PRR11, SRSF1, CBLB, INO80B, TBC1D1, SP110, MYRF, FBXO46, GATA4, ZZEF1, PDCD6IP,
BICC1, FRS2, EFNB1, SLCO4A1, IFNGR1, FGD2, PHF2, SPECC1, CENPV, CHD4, MAML1, NFATC1, ISL1, STRN4, MYC, OSBPL5, RANBP9, GYS1, KANK3, GPHN, NPRL3, PARVB, SRP72, HDLBP, BAZ2A,
SRCIN1, FARP1, SLC12A9, PLEKHN1, IKZF4, TMEM245, RELL1, EPS8L2, FOXK2, KCTD8, ARHGEF26, MAP2, ZNF335, TADA2B, MARK3, SLC2A6, ENDOV, SENP6, BRSK1, PHC2, SIPA1, KRI1, KANK2, ARID1A, NHSL3,
MMACHC, ABL1, LAT, GLCCI1, MAST1, AFF1, CREB3L2, USP15, KIAA0753, MED13, TPR, SMAD3, MED14, DOCK1, SOS1, KMT2A, MACF1, PAK6, MYPN, USP31, DNLZ, MARVELD2, TFPT, RAI1, RABEPK,
JUND, USP20, NUP133, SNTB2, PALLD, SYN1, OGA, TLE4, PLCL2, ITPKB, ITPKA, RAB44, HUWE1, PPP2R3A, ARHGEF6, ATG2A, ZNF174, SAMD14, PRR14, CNOT10, HAUS5, RBL1, KCNQ3, SUPT5H, MINDY1,
GBF1, TONSL, RAD9A, CAPN3, TDRD7, MTX1, INPP5E, INSIG1, GTPBP1, PHF8, IQCE, HSF1, FMNL2, BCL2L12, ZNF444, KCTD2, GFI1, OGFR, MUC16, MYCBP2, PPFIA1, MTA2, SOCS6, TLE1, CRY2,
PROSER3, E2F4, CTTNBP2NL, BIVM-ERCC5, AEBP2, PROSER1, ZMYND8, KDM6B, EP400, BRD10, TNRC18, COL14A1, CCNK, RGS14, TGFB1I1, FOXQ1, FOXO3, AHDC1, POM121, ORAI1, MICALL1, AKT1S1, AGAP2, TRIP10, NFIX,
NES, NFATC4, ZNF687, PAK4, EP300, MYCL, ASAP1, RAB11FIP3, LSP1, SOX15, RERE, MAP1S, SRCAP, MRTFA, RGL2, ACVR2A, MPND, SZT2, CNKSR1, RBM17, FZD6, LMNB2, AGAP1, PIAS4, ACD,
BCL9, SOWAHB, BAHCC1, MSL3B, MLANA, TMC8, ZNF598, CREBBP, SELENON, ABCF1, KMT2D, PPFIA3, AUP1, TANC2, LIMD1, DGKZ, WDFY4, UBE4B, PHF10, CDCA3, RBMS1, AFF2, L3MBTL3, GGCT, NAV1,
SORBS3, ADRB1, KCNJ12, LARP4, TLE3, GAB2, COL1A1, TNIP1, NOXA1, FCHSD2, LSR, ZNF608, SCAP, DENND4A, ANKRD34A, ACACA, PML, BEST3, INPP5D, HSF4, ARHGEF5, TBC1D17, SVIL, PERM1, BICD2,
PACSIN3, CDT1, PRR15, YIPF1, SNTB1, KIF15, KAT6A, TMUB2, SIRT6, RNF214, SAC3D1, RB1, PPP1R13L, MAP2K1, BEND5, MPG, MT-ATP8, PPP1R3F, ZNF592, CNOT12, HIF1A, BCOR, KDM4D, RITA1, PPRC1,
LARP1B, SETD1A, DEAF1, KMT2B, ATAD2, DTX1, EPS8L3, CRYBG3, HSPA12B, ARHGEF17, SAMD1, ANKRD11, GAS2L1, PCLO, ARFGAP3, PARVA, RAB42, SRRM2, SYDE1, RBL2, BAG3, NOP9, CORO2A, KIF1C, IRAK1,
ZFPL1, EPB41L1, COBL, MICAL3, GIGYF1, FRY, RALGPS2, PDLIM2, TSC2, PKMYT1, TMEM131, MICALL2, PPM1J, SHARPIN, TTC31, PPFIA4, ADCY6, STAC2, PDZD2, ARHGAP39, GRIP2, DMWD, NECAB2, TMEM259, CENPE,
ZFYVE26, USP35, ATF6, MTM1, MAP3K11, PRR36, SNTA1, TANC1, TMIGD2, CHAMP1, PPP1R37, LRP6, KIFC3, SPHK2, SGPP1, ANKS6, MAP7D1, SOWAHC, FGD4, BTBD1, ANO2, BSN, RAVER1, PI4K2A, AFF4,
TCF3, ANK1, BBC3, LARP1, PHF20, RIF1, HNF1B, RGL3, SHROOM1, PPP1R3D, DAGLA, KNL1, PHLDB1, ZNF276, KIF14, PTOV1, ZMYM2, TMEM209, AKAP13, PRKAG2, SETD1B, MISP, TRIO, LIG3, DNAJC30,
TNS4, COL9A2, MSL1, SLBP, C2CD3, PCNX3, ARID5A, PPP4R2, GTF2I, RBBP8, INPPL1, UBAP2L, KCNB1, PODXL, ATXN2L, RCSD1, DCAF5, EPOP, RETREG3, ZMYM3, SCNM1, HASPIN, TNS1, PTH1R, CAMSAP3,
DTL, ZC3H4, HSH2D, SYNPO2L, DDX49, LAMA1, IL17RC, ZNF768, BCL9L, PTGR2, MGA, ARHGAP22, RFLNA, PLEKHA4, ESYT3, SCAND1, FARP2, BCL11B, L3MBTL2, RFLNB, KLHDC4, SLC2A4RG, PHC1, TROAP, PDXDC1,
ARHGEF1, RAB11FIP5, DYNC1LI1, ARHGEF2, GIGYF2, ARRDC1, NOTCH3, USP10, RABGAP1, MEX3C, HTRA2, TP53BP1, CASKIN1, PHF6, FHIP1B, CCDC86, POLA1, PRAM1, SACK1G, PLD2, MTCL1, ACBD3, RASIP1, KIF26B, IL4R,
MON1B, MAP7, RILP, DAZAP1, DMAC1, MAP7D3, MYO18B, GAREM2, DENND4B, PPARGC1B, PAICS, AMPH, ZNF462, WASF2, UBR5, MEX3A, CHAF1A, KLRG2, CENPT, LIN37, ARHGEF25, CCDC137, SYT17, SPNS2, AGGF1,
POLR3D, AGAP3, WNK3, EPS8, ADAM17, CASS4, ARID1B, SAMD11, REPS1, MPLKIP, SCRIB, TTN, ZFP36, TEP1, KAT7, CDCP1, GATAD2A, CIC, RSL1D1, E2F3, HCN2, FOXC1, NUP35, NKX2-4, MAP1A,
CDK13, MAST4, TH, SNAI1, FBXO42, NACA, MPP2, MYCN, RAPH1, FLNA, GLI4, DCHS1, SPEG, ISL2, TGIF1, DOT1L, CCDC88B, PPP1R18, FOXK1, HJURP, ITCH, SGK1, TSC22D4, ACTL7B, MUC12,
CEP89, CEBPE, ZNF48, RNF216, PLEKHG5, ORC1, AFDN, IRS2, LRFN4, CADPS, MAST3, PKN3, FOXL2, MYO16, NDE1, RBBP8NL, NHERF4, COIL, SMC4, FANCM, FHDC1, CCDC74A, ARHGAP30, ZNF628, PRR33,
TPRN, CC2D1A, CDC42BPB, ZDHHC18, VPS37D, SNX20, DCAF10, SYTL2, FAM114A1, DLG5, MCRS1, NCF1, WIPF3, UNG, LSM11, FOXN3, ARHGEF11, CPNE5, MSL3, SIPA1L3, SH3BP1, KCTD14, ARHGAP4, MAPT, TXNRD3,
PKN1, CNTLN, RASL11A, XPO6, GTSE1, INCENP, ANAPC1, ZC3H13, POLR2A, THEMIS, TACC2, COL12A1, CDC6, PIK3R2, CROCC, EFNB2, CCDC74B, NCKAP5L, DLX6, BCLAF1, HIVEP2, DAB2IP, BCL2L11, ZNF318, RBMS3,
BLTP3B, ERCC5, CRACD, SASH1, ERF, FAM53B, OBSCN, ATXN2, TBKBP1, TUSC1, CARMIL2, LARP4B, BIN2
